GO0004518 nuclease activity
Mus musculus, miEAA, miRWalk GO mature

microRNAs (10):
- mmu-miR-24-3p
- mmu-miR-124-3p
- mmu-miR-324-3p
- mmu-miR-301b-3p
- mmu-miR-17-5p
- mmu-miR-181a-5p
- mmu-miR-140-5p
- mmu-miR-149-5p
- mmu-miR-7b-5p
- mmu-miR-19b-3p
